Organism: Nakaseomyces glabratus CBS 138
Source: Gene Ontology annotations
Aspect: biological process
Evidence codes: IEA electronic annotation

Genes annotated directly (1):
- HMX1 (Hmx1p): acts upstream of or within, IEA

GO term: heme oxidation
The chemical reactions and pathways resulting in the loss of electrons from one or more atoms in heme.
Identifier: GO:0006788
Synonyms: haem oxidation
Parent terms: is a heme metabolic process; part of porphyrin-containing compound catabolic process
